Pathway: Gastrin_CCK2R_240212
Species: Mus musculus
Database: PANTHER Pathway, Enrichment Map gene sets
Identifier: P06959
Note: members projected from human orthologs

Genes (121):
Mapk8, Ppp3ca, Bcl2l1, Ptk2b, Bcl2, Srf, Prkaca, Mapk9, Akt1, Clu, Atf2, Fos, Creb1, Ier3, Gnb1, Sos1, Lyn, Cd38, Nfatc2, Gast, Mapk10, Grb2, Mapk7, Map3k11, Eif4e,
Akt1s1, Prkce, Ryr2, Nos1, Bad, Pak1, Ywhab, Mef2d, Akap1, Jak2, Hspb1, Gsk3b, Rac1, Slc18a2, Egr1, Ptpn11, Pik3cb, Bax, Gucy2e, Mapk1, Jun, Foxo3, Casp3, Araf, Ptgs2,
Prkcd, Camk4, Crk, Prkch, Adcy1, Rock1, Irs1, Yes1, Pik3r1, Itgav, Tpcn1, Braf, Stat3, Itgb1, Prkca, Mapk3, Ryr1, Mef2c, Prkd1, Mapk14, Map2k2, Eif4ebp1, Prkcb, Cck, Cckbr,
Itpr1, Map2k5, Rhoa, Pdpk1, Map3k14, Pla2g4a, Raf1, Rps6ka1, Elavl1, Odc1, Plau, Map2k4, Nfkbia, Traf6, Mmp3, Bcar1, Map2k6, Hbegf, Snai1, Src, Rps6ka3, Nr2c2, Ryr3, Pparg, Sp3,
Prkcq, Shc1, Cdh1, Ptk2, Arrb2, Ctnnb1, Elk4, Sp1, Prkacb, Hdac7, Elk1, Gng2, Prkg1, Map2k1, Plcg1, Tcf4, Pxn, Foxo1, Arhgef28, Prkd2, Tpcn2
